GO term: localization of cell
Species: Rattus norvegicus
Database: Gene Ontology annotations
Description: Any process in which a cell is transported to, and/or maintained in, a specific location.
Identifier: GO:0051674
Synonyms: cell localization; establishment and maintenance of cell localization; establishment and maintenance of localization of cell; localisation of cell
Parent terms: is a cellular process; is a localization
Aspect: biological process
Evidence codes: ISO sequence orthology

Genes annotated directly: acts upstream of or within, ISO (6):
Ankrd11, Bhlha15, Cd2ap, Fkrp, Large1, Pomgnt1
